Gene set: Irregular Menstruation
Species: Homo sapiens
Database: Harmonizome dataset DisGeNET Gene-Phenotype Associations
Link: https://www.disgenet.org/browser/0/1/0/C0156404
Set type: phenotype
Association: gene-phenotype associations curated from genetic association studies
Measurement: genetic association by data aggregation from genome-wide association and other genetic association studies

Genes (9):
- AIP (AHR interacting HSP90 co-chaperone)
- ALMS1 (ALMS1 centrosome and basal body associated protein)
- CPA6 (carboxypeptidase A6)
- ERCC8 (ERCC excision repair 8, CSA ubiquitin ligase complex subunit)
- FMR1 (fragile X messenger ribonucleoprotein 1)
- KCNC1 (potassium voltage-gated channel subfamily C member 1)
- PDE4D (phosphodiesterase 4D)
- PRKAR1A (protein kinase cAMP-dependent type I regulatory subunit alpha)
- SETD2 (SET domain containing 2, histone lysine methyltransferase)
